Organism: Homo sapiens
Source: Rat Genome Database disease ontology annotations
Evidence codes: EXP inferred from experiment

Genes annotated directly (1):
- GPX1 (glutathione peroxidase 1): EXP from CTD PMID:34082047

Further genes annotated to more specific terms (19):
ASPH, CACNA1S, CACNG1, CASQ1, CHRNA1, CHRND, CHRNG, HSP90AA1, LOC126862902, LOC129391106, LOC130064357, MYH3, PYGM, RYR1, SLC22A12, SLC8A3, STAC3, TRPC1, TRPV1

Disease: Hyperthermia
An abnormal elevation of body temperature, usually as a result of inability to regulate core body temperature due to non-pathologic factors. (MESH)
Identifier: DOID:9006553
Synonyms: Hyperpyrexia; Hyperpyrexias
Parent terms: is a Heat Stress Disorders; is a Body Temperature Changes
Child terms with annotated genes: malignant hyperthermia (19)
